Relations of Homo sapiens DPYD in MSigDB transcription factor motif sets, through Pathway Commons

DPYD has its expression controlled by CDX2; CRX; HNF1A; JUN; LEF1; PBX1; PDX1; POU1F1; POU3F2; ZHX2.